DLNP_92, allen brain
Homo sapiens, Human Reference Atlas ASCT+B tables

Located in: cerebral cortex
Organ: allen brain
References: Siletti, Kimberly et al. 2022. "Transcriptomic diversity of cell types across the adult human brain." bioRxiv. https://doi.org/10.1101/2022.10.12.511898; https://doi.org/10.1101/2022.10.12.511898

Gene markers (3):
CTB-57H20.1, FSHR, RP11-286O1.1
